Organism: Bos taurus
Source: Gene Ontology annotations
Aspect: molecular function
Evidence codes: IBA biological aspect of ancestor; IEA electronic annotation; ISS sequence or structural similarity

Genes annotated directly (4):
- APEX1 (apurinic/apyrimidinic endodeoxyribonuclease 1): enables, IEA; ISS; IBA
- APEX2 (apurinic/apyrimidinic endodeoxyribonuclease 2): enables, IEA; IBA; ISS
- RAD9A (RAD9 checkpoint clamp component A): enables, IEA
- TREX1: enables, IEA; ISS

GO term: double-stranded DNA 3'-5' DNA exonuclease activity
Catalysis of the sequential cleavage of mononucleotides from a free 3' terminus of a double-stranded DNA molecule.
Identifier: GO:0008311
Synonyms: double-stranded DNA 3'-5' exodeoxyribonuclease activity
Parent terms: is a 3'-5'-DNA exonuclease activity; is a double-stranded DNA exodeoxyribonuclease activity
